# Vasculitis, Leukocytoclastic, Cutaneous

Organism: Homo sapiens
Source: Enrichr library DisGeNET
Set type: genes associated with a disease
Resource: https://www.disgenet.org

Genes (9):
- FCGR2A (Fc gamma receptor IIa)
- VWF (von Willebrand factor)
- CFI (complement factor I)
- CX3CR1 (C-X3-C motif chemokine receptor 1)
- CX3CL1 (C-X3-C motif chemokine ligand 1)
- FCGR2B (Fc gamma receptor IIb)
- IL1RN (interleukin 1 receptor antagonist)
- FCGR2C (Fc gamma receptor IIc (gene/pseudogene))
- HLA-DRB1 (major histocompatibility complex, class II, DR beta 1)
